proteasome-activating activity
Pseudomonas aeruginosa PAO1, Gene Ontology annotations

Catalysis of the reaction: ATP + H2O = ADP + phosphate, which promotes unfolding of protein substrates, and channel opening of the core proteasome.

Identifier: GO:0036402
Synonyms: ATPase involved in positive regulation of proteasomal protein catabolic process; proteasomal ATPase activity; proteasome-activating ATPase activity
Parent terms: is a polypeptide conformation or assembly isomerase activity; is a ATP-dependent activity
Aspect: molecular function
Evidence codes: IEA electronic annotation

Genes annotated directly (1):
- hslU (ATP-dependent protease ATP-binding subunit HslU): enables, IEA
